positive regulation of platelet-derived growth factor receptor-beta signaling pathway (GO:2000588)
Homo sapiens, miEAA, GO Annotations indirect mature

microRNAs (79):
hsa-miR-20a-5p, hsa-miR-301a-5p, hsa-miR-520a-3p, hsa-miR-640, hsa-miR-4731-5p, hsa-miR-4526, hsa-miR-6836-3p, hsa-miR-4768-5p, hsa-miR-302a-3p, hsa-miR-512-3p, hsa-miR-6747-3p, hsa-miR-5196-5p, hsa-miR-520f-3p, hsa-miR-128-3p, hsa-miR-6730-3p, hsa-miR-373-3p, hsa-miR-6719-3p, hsa-miR-6833-3p, hsa-miR-4674, hsa-miR-106b-5p, hsa-miR-20b-5p, hsa-miR-3660, hsa-miR-17-5p, hsa-miR-372-3p, hsa-miR-6742-3p,
hsa-miR-6506-5p, hsa-miR-302d-3p, hsa-miR-6778-3p, hsa-miR-6791-3p, hsa-miR-519d-3p, hsa-miR-204-3p, hsa-miR-302b-3p, hsa-miR-106a-5p, hsa-miR-6809-3p, hsa-miR-6783-3p, hsa-miR-92a-3p, hsa-miR-23a-3p, hsa-miR-493-5p, hsa-miR-335-5p, hsa-miR-6817-3p, hsa-miR-520e-3p, hsa-miR-7108-3p, hsa-miR-642b-3p, hsa-miR-150-5p, hsa-miR-520c-3p, hsa-miR-302e, hsa-miR-27b-3p, hsa-miR-6852-5p, hsa-miR-186-3p, hsa-miR-520h,
hsa-miR-93-5p, hsa-miR-4646-5p, hsa-miR-6810-3p, hsa-miR-4999-3p, hsa-miR-7110-3p, hsa-miR-642a-3p, hsa-miR-138-2-3p, hsa-miR-619-5p, hsa-miR-4753-3p, hsa-miR-130b-5p, hsa-miR-520b-3p, hsa-miR-5089-5p, hsa-miR-4747-5p, hsa-miR-5589-5p, hsa-miR-760, hsa-miR-939-3p, hsa-miR-6801-3p, hsa-miR-520g-3p, hsa-miR-301b-5p, hsa-miR-4437, hsa-miR-1343-3p, hsa-miR-6873-3p, hsa-miR-520d-3p, hsa-miR-210-5p, hsa-miR-302c-3p,
hsa-miR-6829-3p, hsa-miR-636, hsa-miR-6752-3p, hsa-miR-526b-3p
